response to amphetamine
Sus scrofa, Gene Ontology annotations

Any process that results in a change in state or activity of a cell or an organism (in terms of movement, secretion, enzyme production, gene expression, etc.) as a result of an amphetamine stimulus. Amphetamines consist of a group of compounds related to alpha-methylphenethylamine.

Identifier: GO:0001975
Parent terms: is a response to amine
Aspect: biological process
Evidence codes: IEA electronic annotation

Genes annotated directly (3):
- EDN1 (endothelin 1): involved in, IEA
- EDNRA (endothelin receptor type A): involved in, IEA
- SLC1A1 (solute carrier family 1 member 1): involved in, IEA
